Set: PMC3184096-pone.0024950.s005.xls-up-reg miRNA Down-Reg mRNA-Supplementary Table S5a Lists Of Genes Associated With Down-Regulated mRNAs Up-Regulated miRNAs
Species: Homo sapiens
Database: Enrichr library Rummagene signatures
Study: PMC3184096
Set type: gene sets mined from supplementary tables of open-access papers
Resource: https://rummagene.com/

Labelled up (89):
ADGRF1, AGT, AHR, ATRNL1, B4GALT6, CALCA, CDH10, CFAP91, CHST9, CPNE8, DDIT4L, DEFA5, DIAPH2, DLEC1, DPYSL5, ECM2, EFEMP1, ENTPD3, EPSTI1, FAM81B, FGF14, FRAS1, GALNT13, GJB5, GNG3,
GRM8, HLA-DQB1, HLA-DQB2, HOXD1, HS6ST3, HYAL1, IL13, JADE2, JCAD, KCNH6, KLHL1, LPCAT2, MAP1LC3A, MSR1, MX1, MX2, NID2, NOL4L, NUDT13, NUDT8, ORAI3, PCDH8, PDE4A, PDGFRB, PDGFRL,
PIGW, PKD2L2, PLCH2, PLEKHS1, PPARGC1B, PPEF2, PPFIA2, PRDM16, PRKG2, RFTN1, RFX6, RGS1, RGS17, RNF17, SEMA3A, SEMA3C, SERPINB5, SERTAD4, SIGLEC10, SIGLEC11, SIGLEC16, SLC3A1, SLC40A1, SOX2, SP5,
SPAG9, SPRR1A, ST3GAL5, SULF2, SYN2, TAC1, TEX55, TM4SF20, TMEM178A, TRIM7, TRPA1, TSGA10IP, XKRX, ZMAT4
